negative regulation of leukocyte cell-cell adhesion
Homo sapiens, Harmonizome dataset GO Biological Process Annotations 2025

Any process that stops, prevents or reduces the frequency, rate or extent of leukocyte cell-cell adhesion. (Gene Ontology, GO_1903038)

Link: http://amigo.geneontology.org/amigo/term/GO:1903038
Set type: biological process
Association: gene-biological process associations from curated gene annotations
Measurement: association by literature curation

Genes (22):
- ADTRP (androgen dependent TFPI regulating protein)
- AKT1 (AKT serine/threonine kinase 1)
- ASS1 (argininosuccinate synthase 1)
- CTSG (cathepsin G)
- DUSP3 (dual specificity phosphatase 3)
- FGL1 (fibrinogen like 1)
- GPNMB (glycoprotein nmb)
- IL4I1 (interleukin 4 induced 1)
- ILDR2 (immunoglobulin like domain containing receptor 2)
- JAK3 (Janus kinase 3)
- LAPTM5 (lysosomal protein transmembrane 5)
- LAX1 (lymphocyte transmembrane adaptor 1)
- MIA3 (MIA SH3 domain ER export factor 3)
- PAG1 (phosphoprotein membrane anchor with glycosphingolipid microdomains 1)
- PDCD1 (programmed cell death 1)
- PPARA (peroxisome proliferator activated receptor alpha)
- PTPN22 (protein tyrosine phosphatase non-receptor type 22)
- TIGIT (T cell immunoreceptor with Ig and ITIM domains)
- TIPE2 (TNF alpha induced protein 8 like 2)
- UFL1 (UFM1 specific ligase 1)
- VTCN1 (V-set domain containing T cell activation inhibitor 1)
- WNK1 (WNK lysine deficient protein kinase 1)
